# FENDILINE

Organism: Homo sapiens
Source: Probes & Drugs

Targets (33):
- ADORA3 (adenosine A3 receptor): biochemical pActivity 4.57
- ADRA1A (adrenoceptor alpha 1A): cellular pActivity 4.59
- ADRA2A (adrenoceptor alpha 2A): biochemical pActivity 5.23
- ALDH1A1 (aldehyde dehydrogenase 1 family member A1): biochemical pActivity 5.55
- ALOX12 (arachidonate 12-lipoxygenase, 12S type): biochemical pActivity 4.4
- ALOX15 (arachidonate 15-lipoxygenase): biochemical pActivity 4.4
- AMPC: biochemical pActivity 4.35
- CACNA1C (calcium voltage-gated channel subunit alpha1 C): cellular pActivity 4.77
- CALM: biochemical pActivity 5.68
- CASR (calcium sensing receptor): cellular pActivity 6.0
- CHRM1 (cholinergic receptor muscarinic 1): cellular pActivity 4.57
- CHRM2 (cholinergic receptor muscarinic 2): biochemical pActivity 5.21
- CYP3A4 (cytochrome P450 family 3 subfamily A member 4): biochemical pActivity 4.6
- DRD1 (dopamine receptor D1): biochemical pActivity 4.66
- DRD3 (dopamine receptor D3): biochemical pActivity 5.01
- FFP: biochemical pActivity 4.6
- GPR55 (G protein-coupled receptor 55): biochemical pActivity 5.51
- HTR1A (5-hydroxytryptamine receptor 1A): biochemical pActivity 4.83
- HTR2B (5-hydroxytryptamine receptor 2B): inhibitor; cellular pActivity 5.49
- HTT (huntingtin): biochemical pActivity 4.45
- KCNH2 (potassium voltage-gated channel subfamily H member 2): biochemical pActivity 5.89
- KMT2A (lysine methyltransferase 2A): biochemical pActivity 5.45
- KRAS (KRas proto-oncogene, GTPase): biochemical pActivity 5.25
- LUXR: biochemical pActivity 4.04
- MEN1 (menin 1): biochemical pActivity 5.45
- NPSR1 (neuropeptide S receptor 1): biochemical pActivity 5.0
- OPRM1 (opioid receptor mu 1): biochemical pActivity 6.12
- RORC (RAR related orphan receptor C): biochemical pActivity 4.45
- SLC6A2 (solute carrier family 6 member 2): biochemical pActivity 5.49
- SLC6A3 (solute carrier family 6 member 3): biochemical pActivity 5.46
- SLC6A4 (solute carrier family 6 member 4): biochemical pActivity 5.1
- SMPD1 (sphingomyelin phosphodiesterase 1): biochemical pActivity 5.25
- TBXA2R (thromboxane A2 receptor): cellular pActivity 4.68
